Set: Imipramine
Species: Homo sapiens
Database: Enrichr library MAGMA Drugs and Diseases
Set type: genes mapped to variants associated with a trait
Resource: https://github.com/nybell/drugsets/tree/main/DATA/GENESETS

Genes (32):
- CYP2C9 (cytochrome P450 family 2 subfamily C member 9)
- CHRM5 (cholinergic receptor muscarinic 5)
- SLC6A3 (solute carrier family 6 member 3)
- CHRM2 (cholinergic receptor muscarinic 2)
- DRD5 (dopamine receptor D5)
- KCNH1 (potassium voltage-gated channel subfamily H member 1)
- DRD1 (dopamine receptor D1)
- HTR6 (5-hydroxytryptamine receptor 6)
- CYP2C19 (cytochrome P450 family 2 subfamily C member 19)
- ADRA1A (adrenoceptor alpha 1A)
- HTR7 (5-hydroxytryptamine receptor 7)
- BDNF (brain derived neurotrophic factor)
- KCNH2 (potassium voltage-gated channel subfamily H member 2)
- KCND3 (potassium voltage-gated channel subfamily D member 3)
- CYP2D6 (cytochrome P450 family 2 subfamily D member 6 (gene/pseudogene))
- HTR1A (5-hydroxytryptamine receptor 1A)
- ADRA1B (adrenoceptor alpha 1B)
- SLC6A2 (solute carrier family 6 member 2)
- ADRA1D (adrenoceptor alpha 1D)
- DRD2 (dopamine receptor D2)
- CYP3A4 (cytochrome P450 family 3 subfamily A member 4)
- MC2R (melanocortin 2 receptor)
- SLC6A4 (solute carrier family 6 member 4)
- CHRM1 (cholinergic receptor muscarinic 1)
- CYP1A2 (cytochrome P450 family 1 subfamily A member 2)
- CHRM4 (cholinergic receptor muscarinic 4)
- HRH1 (histamine receptor H1)
- HTR2C (5-hydroxytryptamine receptor 2C)
- EHMT2 (euchromatic histone lysine methyltransferase 2)
- CHRM3 (cholinergic receptor muscarinic 3)
- HTR2A (5-hydroxytryptamine receptor 2A)
- KCND2 (potassium voltage-gated channel subfamily D member 2)
